Disease: Nil-Deshwar neurodevelopmental syndrome
Species: Rattus norvegicus
Database: Alliance of Genome Resources disease annotations
Description: A syndrome characterized by a range of congenital anomalies and central nervous system dysfunction, including global developmental delay, feeding difficulties, hypotonia, and impaired intellectual development that has material basis in heterozygous mutation in the DOT1L gene on chromosome 19p13.
Identifier: DOID:0070652
Parent terms: is a autosomal dominant disease; is a syndrome; is a Neurodevelopmental Disorders
Evidence codes: IEA electronic annotation

Associated genes (1):
- Dot1l (DOT1 like histone lysine methyltransferase): implicated via orthology, IEA based on DOT1L (Hsa)
